Organism: Drosophila melanogaster
Source: TFLink, small- and large-scale evidence

Targets (1912):
1, a6, Aasdh, Aatf, Abca3, Abl, Abp1, achi, Ack-like, Acox3, Acp53Ea, Acsl, Acsl-RA, Act42A, Actbeta, Adgf-D, AdipoR, Adk3, Adsl, Aduk, aft, AGO2, AIMP2, AIMP3, Ak6,
Akap200, Aladin, AlaRS-m, alc, Ald1, Aldh-III, Aldh-III-RE, Aldh-III-RI, Alg1, Alh, Alh-RI, Alhambra, Alp1, alpha-Est1, alpha-Man-IIb, alphaTub84B, alphaTub84D, AlstR-RB, alt, AMPdeam, Amph, AMPKalpha, ana2, ana3, Ance,
angel, Ank2, Ank2-RH, Anp, Anp32a, AnxB11, AnxB9, AP-1gamma, ApepP, app, Aprt, apt, apt-RB, AQP, Arf1, ArfGAP1, ArfGAP3, ari-1, ari-2, arm, Arms, Arp10, Arp53D, Arpc1, Arpc3B,
Art7, Ask1, asl, AsnRS, AstA-R1, Atac2, Atf-2, Atg13, Atg14, Atg16, atms, Atox1, ATPsynB, ATPsyndelta, Atx2, aurA, aurB, aus, aux, awd, axed, Axs, Axs-RB, babo, bam,
bark, baz, BBS1, BBS1-RA, bc10, bcd, BcDNA, BcDNA.GH02340, BcDNA.GH04637, BcDNA.GH06032, BcDNA.LD34475, BcDNA:AT03227, bchs, BckdhA, BEAF-32, BEAF-32-RA, beg, bel, ben, Bet5, beta4GalNAcTA, beta4GalT7, betaCOP, betaTub56D, bic,
blp, Bmcp, BNIP3, Boh2, bol, Boot, borr, botv, Br140, brat, Brd8, Bre1, Bro, Brr2, brv3, bs, bsf, Bsg, BthD, btn, btn-RA, Btnd, BubR1, Buffy, bun,
bur, bur-RA, bwa, ca, CaBP1, cac, cact, Caf1-180, Caf1-180-RB, CAHbeta, cal1, Camp, Camta, cana, CanB2, Cand1, CASK, cbc, Golgin97, Ccdc114, CCDC53, CCHa1-R, CCT1, CCT2, CCT3,
CCT8, CD98hc, Cdc2rk, cdc2rk-RA, Cdc6, Cdep, Cdk1, Cdk2, Cdk4, cdm, Ced-12, ced-6, cert, Cfp1, CG10098, CG10139, CG10171, CG10195, CG10232, CG10254, CG10260-RB, CG10265-RB, CG10307, CG10324, CG10418,
CG10444, CG10445, CG10492, CG10516, CG10543, CG10543-RC, CG10561, CG10565, CG10576, CG10600, CG10694, CG10738, CG10738-RA, CG10853, CG10854, CG10859, CG10874, CG10874-RB, CG10927, CG10931, CG10947, CG1103, CG11030, CG11089, CG11109,
CG11110, CG11123, CG11125, CG11127, CG11149, CG1116, CG11164, CG11164-RA, CG11257, CG11257-RA, CG11279, CG11279-RA, CG11333, CG11362, CG11396, CG11398, CG11403, CG11444, CG11562, CG11674, CG11737, CG11779, CG11779-RA, CG11779-RB, CG11788,
CG11791, CG11808, CG11811, CG11838-RB, CG11870-RC, CG11872-RA, CG11885, CG11963-RB, CG11983, CG12024, CG12024-RB, CG12057, CG12115, CG12118, CG12121, CG12123, CG12128, CG12128-RA, CG12134, CG12182, CG12211, CG12236, CG12258, CG12299, CG12316,
CG12320, CG12320-RA, CG12391, CG12499, CG12541, CG12576, CG12617, CG12617-RA, CG12659, CG12702, CG1271, CG12766, CG12811, CG12849, CG12883, CG12920, CG12974, CG13084, CG13084-RA, CG13088, CG13088-RA, CG13148, CG13151, CG13151-RA, CG13177,
CG13192, CG13319, CG13365, CG13398, CG13458, CG13585, CG13599, CG13630, CG13692, CG13751, CG13762-RB, CG13775, CG13775-RA, CG13776, CG13805, CG13893, CG13955, CG13970, CG13970-RA, CG14036, CG14036-RA, CG14073, CG14074, CG14130, CG14182,
CG14220, CG14223, CG14244, CG14252, CG14309, CG14312, CG14322, CG14414, CG14434, CG14446-RA, CG14480, CG14543, CG14545, CG14561, CG14610, CG1463, CG14646, CG14657, CG14667, CG14693, CG14711, CG14715, CG14721, CG14744, CG14777,
CG14795, CG14837, CG14837-RC, CG14860, CG14879, CG14883, CG14903, CG14907, CG14907-RB, CG1492, CG14965, CG14969, CG14990, CG14990-RA, CG15019, CG15096, CG15117, CG15117-RC, CG15118, CG15120, CG15120-RA, CG15141, CG15160, CG15208, CG15213,
CG15267-RA, CG1529, CG15347, CG15347-RB, CG15356, CG15356-RA, CG15362, CG15375, CG15404, CG15404-RA, CG15425, CG15443, CG15445, CG15456, CG15456-RA, CG15484, CG15528, CG15530, CG15533, CG15533-RA, CG15537, CG15561, CG15701, CG15706, CG15744-RA,
CG15771, CG1582, CG15824, CG15922, CG1632, CG1636, CG1637, CG1663, CG16711, CG16718-RB, CG16736, CG16736-RA, CG16753, CG16779, CG16779-RA, CG16888, CG16908-RA, CG16953, CG16971, CG16986, CG16989, CG17019, CG17110, CG17127, CG17127-RA,
CG17249, CG17370-RC, CG17574, CG17597, CG17646, CG17646-RA, CG17652, CG17658, CG17689-RA, CG17712, CG17746, CG17829-RC, CG17834, CG17841, CG17982, CG18011, CG18262, CG18278, CG18343, CG18528, CG18549, CG18764, CG18766, CG18842, CG1896,
CG1941, CG1983, CG2003, CG2017, CG2076, CG2147, CG2162, CG2218, CG2258, CG2493, CG2656, CG2685, CG2694, CG2765, CG2767, CG2794, CG2818, CG2852, CG2875, CG2887, CG2924, CG2991, CG30001, CG30005-RA, CG30020,
CG30059, CG30103, CG30109, CG30115-RE, CG30346, CG30349, CG30387-RG, CG30389, CG30427, CG30427-RC, CG31033-RB, CG31033-RE, CG31064, CG31064-RE, CG31122, CG31125, CG31142, CG31149-RA, CG31372, CG31381, CG31381-RA, CG31388-RA, CG31410-RB, CG31516, CG3163,
CG31636-RA, CG31688, CG31729, CG31751, CG31886, CG31898, CG3191, CG31955, CG32091, CG32100, CG32104, CG32104-RB, CG32195, CG32195-RA, CG3225, CG32264, CG32264-RB, CG32264-RE, CG32264-RF, CG32301, CG32301-RC, CG32302-RA, CG32377-RA, CG32409, CG32452,
CG32452-RB, CG32473, CG32473-RA, CG32473-RB, CG32473-RC, CG32483, CG32549-RA, CG32554, CG32573, CG32573-RA, CG32626-RD, CG32679, CG32679-RA, CG32683, CG32763-RA, CG32767, CG32767-RB, CG3277, CG32772, CG32813, CG32813-RC, CG32813-RD, CG32813-RE, CG32832, CG32955,
CG3308, CG33111, CG33170, CG33170-RA, CG33172, CG33199, CG33203, CG33228, CG33228-RA, CG33256-RA, CG33632, CG33679, CG33679-RA, CG33792, CG3386, CG33928, CG33977-RA, CG33981, CG3402, CG34039-RA, CG3407, CG34133, CG34159, CG34164, CG34176,
CG34176-RA, CG34179, CG3419, CG3420, CG34200, CG34203, CG34208, CG34229, CG34288, CG34308, CG34313, CG34315, CG34376, CG34396, CG34404, CG3500, CG3505, CG3511, CG3520, CG3594, CG3618, CG3625, CG3662, CG3704, CG3719,
CG3744, CG3764, CG3777, CG3793, CG3808, CG3847, CG3918, CG4025, CG40451-RA, CG4098, CG4210, CG42238, CG42238-RA, CG42306, CG42336, CG42340, CG42361, CG42361-RA, CG42376, CG4238, CG42389-RG, CG42495, CG42512, CG42542, CG42554,
CG4259, CG42613, CG42697, CG42775-RA, CG4278, CG42788, CG42806-RB, CG42854, CG43062-RA, CG43066, CG43078, CG43085, CG43190, CG43229, CG43322, CG43346, CG43367, CG43739, CG44004, CG44249, CG44286, CG44303, CG44428, CG4497, CG4554,
CG4610, CG4627, CG46303, CG4678, CG4707, CG4730, CG4806, CG4826, CG4856, CG4860, CG4975, CG4984, CG5039, CG5043, CG5080, CG5114, CG5135, CG5180, CG5191, CG5245, CG5250, CG5275, CG5290, CG5359, CG5381,
CG5447, CG5455, CG5478, CG5510, CG5555, CG5558, CG5567, CG5592, CG5646, CG5653, CG5708, CG5854, CG5886, CG5989, CG6001, CG6040, CG6094, CG6154, CG6180, CG6230, CG6236, CG6282, CG6324, CG6325, CG6409,
CG6420, CG6425, CG6465, CG6482, CG6607, CG6638, CG6654, CG6678, CG6683, CG6695, CG6700, CG6707, CG6726, CG6761, CG6788, CG6791, CG6845, CG6878, CG6922, CG6923, CG6927, CG6937, CG6994, CG7006, CG7110,
CG7120, CG7130, CG7227, CG7272, CG7275, CG7341, CG7387, CG7488, CG7546, CG7724, CG7730, CG7744, CG7755, CG7772, CG7800, CG7824, CG7841, CG7871, CG7920, CG7945, CG7966, CG7987, CG7997, CG8001, CG8010,
CG8034, CG8046, CG8060, CG8064, CG8067, CG8089, CG8093, CG8097, CG8191, CG8195, CG8204, CG8229, CG8237, CG8249, CG8281, CG8326, CG8366, CG8389, CG8405, CG8460, CG8461, CG8478, CG8520, CG8545, CG8617,
CG8642, CG8679, CG8726, CG8765, CG8768, CG8788, CG8834, CG8837, CG8839, CG8861, CG8950, CG9044, CG9068, CG9084, CG9107, CG9143, CG9150, CG9215, CG9240, CG9304, CG9328, CG9344, CG9399, CG9471, CG9536,
CG9577, CG9578, CG9581, CG9590, CG9609, CG9643, CG9663, CG9706, CG9752, CG9799, CG9839, CG9875, CG9902, CG9922, Chchd3, CheB93a, ChLD3, chr2L:11486634..11486740, Cht2, cib, cid, cin, Cirl, Cisd2, ck,
CkIalpha, CkIIalpha-i3, Cks30A, Claspin, ClC-c, CLIP-190, Cln3, CLS, cmet, Cmpk, cn, cnc, cni, cnk, cnn, cno, cona, Cont, Coprox, Coq2, Coq5, Corin, coro, cort, Cortactin,
COX4, COX5B, Cp110, Cp110-RC, Cp36, cpa, cpo, Cpr, Cpr60D, CPT2, Crag, CrebB, Creld, crim, Crtc, CSN4, CSN6, CSN7, Ctf4, Ctps, Ctr1B, Cubn2, cue, Cul3, cutlet,
cyc, CycA, CycB3, CycE, CycY, Cyp1, Cyp313a1, cyp33, Cyp6a16, Cyt-b5, Cyt-c-p, D1, DAAM, Dad, Dak1-RA, dao, Dbp73D, Dci, dco, Dcr-2, Dcr-2-RA, Der-2, Dgat2, dgt1, dgt2,
dgt4, dgt5, dgt6, Dhc64C, Dhpr, Dhrs4, Diap1, Dif, Dim1, DIP2, dj-1beta, Dlip3, Dlish, dlp, dmpd, dmrt93B, Dna2, Dnaaf5, DnaJ-1, DNAlig4, Doa, dob, Dolk, dop, Dp,
DPCoAC, Dph2, Dph5, Dpm3, DppIII, dpr16, Drat, dre4, dro6-RA, drongo, drongo-RC, drongo-RE, Drp1, Drsl1, Drsl6, dsd, dsd-RA, dtn, dup, E(bx), E(Pc), e(y)3, E2f1, ea, edl,
eEF5, Efa6, Efr, egg, egh, eIF3b, eIF3c, eIF3d1, eIF3f1, eIF3j, eIF3k, eIF4G2, elg1, EloC, EMC4, EMC7, EMC8-9, EMRE, Ent1, Epg5, Ercc1, ergic53, Ero1L, Es2, esc,
Etl1, Ets97D, ewg, exu, fab1, Faf2, Fancd2, Fancl, Fancm, Fas1, fax, FBXO11, Fcp1, fd102C, Fdx1, Fem-1, feo, Fgop2, Fitm, Fkbp12, Flacc, FLASH, flfl, fliI, Fmr1,
Fnta, foi, for, form3, form3-RA, Fpgs1, fray, fs(1)N, Fsn, ftz-f1, Fum1, fzy, GABPI, Gale, galla-1, galla-2, Galphai, GalT1, gammaCOP, Gapdh1, GAPsec, Gbeta5, Gbeta76C, Gcn2, GCS2alpha,
Gdap1, Gdap2, gdl, gdl-ORF39, Gem2, gft-RB, gh06087, gig, Gint3, Girdin, Gk2, GLaz, GLaz-RA, glu, Glyat, Glyp, Glys, GM130, Gmap, Gpdh1, Gr59d, Gr63a, GramD1B, Grip71, Grp170,
GstE14, GstO1, GstO2, GstT2, GXIVsPLA2, GYC, Hacl, hang, hd, hebe, Helz, HemK1, heph, her, Hexim, hfp, Hinfp, HIP, HIP-R, Hip1, HipHop, Hira, His3.3A, His3.3B, Hmt-1,
hng2, hoip, Hou, how, HP1c, hpo, hppy, Hpr1, Hs2st, Hsdl2, Hsp110, Hsp60A, Hsp83, HSPBAP1, HSPC300, HUWE1, Ibf1, Ibf2, ICA69, Ice2, icln, ida, ida-RA, Idh, Idh-RC,
Idh3b, if, IFT52, IFT57, IleRS-m, Ilp5, IM33, inaE, inc, Incenp, InR, IntS12, IntS14, inv, Invadolysin, IPIP, Ipk1, Ir60e, Irc, Irk3, Irp-1B, Ist1, Itgbn, Itpr, jar,
Jasper, JhI-21, jigr1, jing, JMJD7, Jon25Bi, jp, jumu, Karybeta3, Kdm5, kdn, ken, key, kin17, Klp68D, ko, Kpc1, krimp, kst, kto, Ku80, Kyat, l(2)k01209, l(2)SH0834, l(3)82Fd-RB,
l(3)82Fd-RG, l(3)82Fd-RJ, l(3)82Fd-RM, l(3)82Fd-RN, l(3)82Fd-RQ, l(3)neo43, l(3)psg2, La, Lac, Lamtor1, LanB2, Lcp2, Lcp3, Lcp9, ldbr, lds, lectin-22C, lectin-24Db, Lerp, Lerp-RA, LeuRS-m, lin-52, Lis-1, Lk6, lmgA,
lmgB, Lmpt, Lnk, Lnpk, loco, lost, LPCAT, lqf, Lrch, LRP1, Lsm11, Lst8, LTV1, lute, lva, mad2, maf-S, MAGE, magu, mahe, mahj, Manf, Marc, Marcal1, Mbs,
Mbs-RA, mbt, Mccc1, Mcm10, Mcm2, Mcm3, Mcm7, Mco4, Mcr, MCU, mdcds_23070, mdy, MED24, MED30, MED6, mei-38, mei-P26, Mekk1, Meltrin, Mesh1, Mettl4, Mfap1, mfas, mfas-RG, mfas-RJ,
mfas-RK, mfas-RO, MFS15, MFS16, Mgat1, mh, mia, mia-RA, mia-RB, MICU3, milt, mip120, mip40, Mipp2, Mlc-c, Mlf, mms4, mnb, MnM, Mnn1, modSP, mof, mora, Mov10, Mpc1,
mre11, MRG15, Mrgn1, mrj, mRpL22, mRpL38, mRpL40, mRpS14, mRpS17, mRpS7, msb1l, msd1, msl-1, msl-3, msps, Mst36Fa, Mst36Fa-RA, Mst85C, mtd, mtgo, mthl14, mthl2, mthl7, Mtmr6, Mtr3,
mts, mtsh, mud, Mul1, Mur82C, mus101, mus101-RA, mus301, mus304, mus81, muskelin, myd, Myo31DF, MYPT-75D, Myt1, N, Naa15-16, Naa80, NaCP60E, Nadk1a, Nadk1b, Nadk2, NAT1, Naus, ncd,
Nct, ND-18, ND-19, ND-75, ND-ACP, ND-ASHI, ND-B12, ND-B16.6, ND-B22, Ndc80, Neb-cGP, nej, Nemp, Nep1, Nep7, Nepl8, nesd, Nf1, Nhe1, Nhe3, ninaG, nito, Nmdmc, nmdyn-D7, Nnk,
nonA-l, nonC, Nop60B, Not10, Npc2b, Npc2e, Npl4, Nrg, nrm, nrv2, Ns3, Nse1, Nsf2, Nsun2, Nsun5, Nt5b, Ntf-2r, Nthl1, NtR, NtR-RA, Nuak, nudE, nuf, nuf-RB, Nuf2,
Nulp1, Nup188, Nup43, Nup54, Nup62, O-fut2, oaf, Obp47b, Obp93a, obst-I, Oda, Ogdh, omd, Opa1, opa1-like-RA, Opbp, opm, Or9a, Orai, Orc1, Orc3, Orc4, Orc5, Orc6, ORF1,
Osbp, OXA1L, p120ctn, p120ctn-RA, p190, p24-1, P32, p47, p53, P58IPK, P5CDh1, Pa1, pAbp, Paip2, Paris, park, pasi2, Pask, Past1, Past1-RB, Pat1, Patj, Patronin, pav, pbl,
Pbp45, pch2, pcm, PCNA, Pdcd4, Pde11, Pdp, Pen, Pex19, Pex2, Pfdn1, Pfdn5, Pgant3, Pgant4, PGAP5, pgc, Pgk, PGRP-LD, PGRP-SC1a, PGRP-SC1b, PH4alphaEFB, Phb1, Phf7, pho, Phs,
phtf, phu, Pi3K21B, Pi4KIIalpha, Pi4KIIalpha-RB, Pi4KIIIalpha, pic, PIG-B, PIG-H, PIG-O, PIG-Wa, PIG-Wb, PIG-Z, pim, pippin, pira, pita, Pk92B-RC, Pka-C1, Pka-C3, Pka-R1, Pka-R2, Plc21C, Plekhm1, plu,
plum, plx, Pmi, pn, PNKP, Poc1, Pof, DNApol-epsilon, DNApol-epsilon-RA, PolA1, PolA2, PolE1, PolE2, polo, PolQ, Polr1B, Polr1E, Polr1H, Polr2F, Polr2J, Polr2M, Polr3B, Polr3D, polybromo, polybromo-RA, PolZ1, Pop1,
Pop5, Pp2A-29B, ppan, Ppcs, ppk29, ppl, Ppox, PPP4R2r, Ppt2, PpV, pre-mod(mdg4)-AB, pre-mod(mdg4)-AD, pre-mod(mdg4)-AE, pre-mod(mdg4)-C, pre-mod(mdg4)-E, pre-mod(mdg4)-U, pre-mod(mdg4)-V, pre-mod(mdg4)-W, pre-mod(mdg4)-X, pre-mod(mdg4)-Y, prel, Prim2, Prosbeta1, Prosbeta2R2, Prp8,
Prtl99C, Prx2, Prx3, Prx4, Psa, Psa-RA, Psa-RC, psq, Pstk, PTP-ER, Ptp52F, Ptp99A, puc, px, px-RC, Pxt, Pym, pyx, pzg, qtc, r, r-l, Rab23, Rab27, Rab35,
RabGGTa, RabX6, Rack1, Rad51D, Rae1, Raf, RagC-D, RanBPM, RanGAP, raptor, raptor-RA, Ravus, Rbfox1, Rcc1, Rcd-1, Rcd2, rdgBbeta, Reck, RecQ4, RecQ4-RA, RecQ5, RecQ5-RB, red, ref(2)P, Reg-2,
Regnase-1, regucalcin, regucalcin-RD, Rel, Remo, rempA, Reph, REPTOR, resilin, Rev1, Rexo5, RfC3, RfC4, Rfx, Rfx-RA, rgr, rgr-RA, Rh4, Rh5, RhoGAP54D, RhoGAPp190, RhoGEF3, RhoGEF4, rig, Rilpl,
Rint1, Rlip, RNaseX25, Rnf146, rnh1, Rnmt, robo-RB, robo1, Roc2, row, RPA1, Rpi, RpL23A, RpL30, RpL37-1, RpL41, RpL7-like, RpLP0, RpLP2, Rpn1, Rpn11, RpS11, RpS18, RpS19b, RpS23,
RpS24, RpS26, RpS29, RpS4, RpS5b, RpS7, Rpt2, Rrp42, Rrp46, Rs1, Rsbp15, rtet, Rtf1, RtGEF, Rtnl1, Rtnl1-RD, Rtnl2, rump, RYBP, S2P, sala, Sam-S, Sap30, Sar1, Sbf,
SCAP, Sce, scf, ScpX, Scr, scrib, ScsbetaA, ScsbetaG, Sdhaf3, SdhBL, Sec10, Sec15, SEC61G1, Sec8, sel, Sep4-RG, Sep5-RB, Septin1, Septin4, Septin5, SerT, Setx, Sf3a1, sff, Sfp26Ad,
Sgt1, Shark, Shawn, shg, shps, shu, sicily, Sik3, Sil1, simj, Sin3A, sip1, sip2, sip2-RC, sip2-RD, Sirup, SKIP, Skp2, SkpB, skpB-RA, sky, Sld5, slgA, Slh, sli,
slmo, slo, SLO2, SMC2, SmD3, SmE, SmF, Smg5, Smg6, Smyd4-1, Smyd4-4, Snap24, SNF4Agamma, Snp, Snx16, Sod1, Sod2, solo, Sos, sp3, spartin, Spase12, Spase25, Spc105R, Spc105R-RA,
spel1, spi, Spindly, Spn, Spn-RA, spoon, SppL, Spred, Spt-I, Spt20, spt4, sqh, squ, Sras, Srp54, SRPK, SRPK-RA, SRPK-RB, SRPK-RC, SrpRbeta, Ssadh, Sse, ssp3, Ssu72, Stam,
stas, Stat92E, stau, stck, sti, stil, stj, stj-RB, strat, Strump, STUB1, Su(dx), Su(var)3-7, su(w[a]), sub, subdued, Sucb-RA, sug, Sulf1, sunn, Surf4, svr, Synj, Sytalpha, Syx1A,
Syx6, Syx7, T3dh, Tab2, tacc, tacc-RA, tacc-RE, Taf13, TAF1B, Tailor, Tango10, Tango2, Tango5, Tango9, tapas, Targ3, Tbca, Tbcc, Tbce, Tbp, TBPH, tej, tex, TfIIFbeta, TfIIS,
Tg, Tgi, THG, tHMG1, thr, Tim17b, Tim22, Tim9b, timeout, tinc, tko, Tm1, TM4SF, TM9SF3, TM9SF4, Tmhs, tok, Tom40, Tom7, Top3alpha, tos, TP53INP, Tpc1, TpnC73F, tral,
TRAM, Trc8, trmt44, trol, Trpgamma, Trs20, Trs31, Trx2, Trxr1, Ts, Tsen15, Tsen54, Tsp26A, Tsp42Ed, Tsp42Ee, Tsp42Ef, Tsp96F, Tsp97E, Tsr1, tth, Tti1, TTLL15, TTLL4B, tty, tum,
tun, Tusp, Tusp-RC, tws, Txl, TyrRS, U3-55K, Uba1, Uba3, Uba5, Ubc4, UbcE2H, Ubr1, Ufc1, Ugt35D1, Ugt36A1, Ugt37A2, unc, unc-119, unc-5, uncNacbeta, unk, Upf3, UQCR-Q, uri,
Urod, ush, Usp1, Usp10, Usp15-31, Usp16-45, Usp47, Uxs, ValRS-m, Vang, vari, vari-RB, vas, vers, Vha100-1, Vha16-5, Vha44, VhaM9.7-c, vig, vis, vls, Vml, Vps20, Vps20-RA, Vps37B,
Vps4, Vps51, Vps53, vret, Vsp37A, wac, wake, wapl, wash, wcd, Wdr59, WDR79, Wdr81, Wee1, wek, wge, wgn, wkd, WRNexo, wts, xmas, yellow-f2, Yif1, Yip1d1, Z600,
Zaf1, Zasp66, zf30C, Zip48C, Zip99C, Zmynd8, ZnT35C, zpg, zuc, Zwilch

Transcription factor: Rbf (Retinoblastoma-family protein)
